autosomal recessive limb-girdle muscular dystrophy type 26
Mus musculus, Alliance of Genome Resources disease annotations

An autosomal recessive limb-girdle muscular dystrophy characterized by adult-onset weakness that primarily affects the proximal muscles of the lower limbs that has material basis in homozygous mutation in the POPDC3 gene on chromosome 6q21.

Identifier: DOID:0061131
Synonyms: autosomal recessive limb-girdle muscular dystrophy-26; LGMDR26
Parent terms: is a autosomal recessive limb-girdle muscular dystrophy
Evidence codes: IEA electronic annotation

Associated genes (1):
- Popdc3 (popeye domain containing 3): implicated via orthology, IEA based on POPDC3 (Hsa)
